Organism: Homo sapiens
Source: Enrichr library PheWeb 2019
Set type: genes mapped to variants associated with a trait
Resource: http://pheweb.sph.umich.edu/

Genes (15):
BICDL1 CIBAR1 DLGAP2 GALNT18 MBD5 NRG3 OSTF1 RAB35 RALGAPA2 RPS29 SEC61G SESTD1 SGTA SPRED2 UNC13C

Gene list: Disorders of vitreous body
